Compound: PD089597
Species: Homo sapiens
Database: Probes & Drugs

Targets (6):
- HTR2B (5-hydroxytryptamine receptor 2B): biochemical pActivity 6.96
- ADRA1B (adrenoceptor alpha 1B): biochemical pActivity 6.89
- SLC6A4 (solute carrier family 6 member 4): cellular pActivity 9.4
- ADRA1A (adrenoceptor alpha 1A): biochemical pActivity 6.89
- DRD2 (dopamine receptor D2): biochemical pActivity 7.55
- ADRA1D (adrenoceptor alpha 1D): biochemical pActivity 6.89
